regulation of Rho protein signal transduction (GO:0035023)
Drosophila melanogaster, FlyEnrichr library GO Biological Process 2018

Set type: genes annotated to a Gene Ontology biological process

Genes (24):
CG2113, GEFmeso, RhoGEF2, CG30456, trio, CG15611, RhoGEF64C, Pura, CG43102, cv-c, PlexB, CG3630, Zir, RhoGEF4, Spec2, CG30440, Ziz, CG42674, cyst, RhoGAP1A, Exn, CG43658, aru, RhoGEF3
